GO Biological Process Annotations 2025
Organism: Homo sapiens
Source: Harmonizome
curated annotations of genes with biological processes

## negative regulation of protein K48-linked deubiquitination
Any process that stops, prevents or reduces the frequency, rate or extent of protein K48-linked deubiquitination. (Gene Ontology, GO_1903094)
Genes: PARK7, UBXN1

## negative regulation of epidermis development
Any process that stops, prevents, or reduces the frequency, rate or extent of epidermis development. (Gene Ontology, GO_0045683)
Genes: DLL1, GDF3

## pyrimidine nucleotide transport
The directed movement of a pyrimidine nucleotide, any compound consisting of a pyrimidine nucleoside esterified with (ortho)phosphate, into, out of or within a cell. (Gene Ontology, GO_0006864)
Genes: SLC25A33, SLC25A36

## quinone catabolic process
The chemical reactions and pathways resulting in the breakdown of quinone. (Gene Ontology, GO_1901662)
Genes: NQO2

## sarcosine metabolic process
Genes: GNMT, SARDH

## chylomicron assembly
The aggregation and arrangement of proteins and lipids in the intestine to form a chylomicron. (Gene Ontology, GO_0034378)
Genes: APOA4, LPCAT3, MTTP

## regulation of cardiac muscle myoblast proliferation
Genes: GATA6, GDNF, MEIS2

## farnesol metabolic process
The chemical reactions and pathways involving the sesquiterpenoid alcohol farnesol, 3,7,11-trimethyl-2,6,10,dodecatrien-1-ol. (Gene Ontology, GO_0016487)
Genes: AKR1B10, AKR1C3

## pulmonary artery morphogenesis
The process in which the anatomical structures of the pulmonary artery are generated and organized. The pulmonary artery is the artery that carries blood from the heart to the lungs. (Gene Ontology, GO_0061156)
Genes: HEY2, JAG1, LRP2, STRA6

## dAMP metabolic process
Genes: NT5C1A, PPY

## N-terminal peptidyl-glutamine acetylation
Genes: NAA20

## cellular response to hydroperoxide
Any process that results in a change in state or activity of a cell (in terms of movement, secretion, enzyme production, gene expression, etc.) as a result of a hydroperoxide stimulus. Hydroperoxides are monosubstitution products of hydrogen peroxide, HOOH. (Gene Ontology, GO_0071447)
Genes: DAPK1, MGST1, PRKCD, PRKD1

## regulation of lipoprotein lipid oxidation
Any process that modulates the rate, frequency or extent of lipoprotein lipid oxidation. Lipoprotein lipid oxidation is the modification of a lipoprotein by oxidation of the lipid group. (Gene Ontology, GO_0060587)
Genes: APOD

## response to acetylcholine
Genes: ATP2B4, CHRFAM7A, CHRNA3, CHRNB2, ROCK2

## pronephric nephron morphogenesis
Genes: AHI1

## relaxation of smooth muscle
A process in which the extent of smooth muscle contraction is reduced. Smooth muscle differs from striated muscle in the much higher actin/myosin ratio, the absence of conspicuous sarcomeres and the ability to contract to a much smaller fraction of its resting length. (Gene Ontology, GO_0044557)
Genes: SLC8A1, SOD1

## estrogen catabolic process
The chemical reactions and pathways resulting in the breakdown of estrogens, C18 steroid hormones that can stimulate the development of female sexual characteristics. Also found in plants. (Gene Ontology, GO_0006711)
Genes: SULT1E1

## neuroendocrine cell differentiation
The process in which a relatively unspecialized cell acquires specialized structural and/or functional features of a neuroendocrine cell. A neuroendocrine cell is a cell that receives input form a neuron which controls the secretion of an endocrine substance. (Gene Ontology, GO_0061101)
Genes: BCCIP, BMP2, INSM1, RFX6, WNT11

## L-serine import across plasma membrane
Genes: SLC1A4, SLC38A2, SLC38A5

## response to methylamine
Genes: GLDC

## negative regulation of mesodermal cell differentiation
Genes: DKK1, MESP1

## negative regulation of cholesterol metabolic process
Any process that decreases the rate, frequency, or extent of cholesterol metabolism, the chemical reactions and pathways involving cholesterol, cholest-5-en-3 beta-ol, the principal sterol of vertebrates and the precursor of many steroids, including bile acids and steroid hormones. (Gene Ontology, GO_0090206)
Genes: APOE, CHLSN, ERLIN1, ERLIN2, INSIG1, SCAP

## regulation of female gonad development
Any process that modulates the frequency, rate or extent of female gonad development. (Gene Ontology, GO_2000194)
Genes: GDF9, WT1

## regulation of amacrine cell differentiation
Genes: DLX1, DLX2, POU4F2

## regulation of eosinophil activation
Any process that modulates the frequency, rate or extent of eosinophil activation. (Gene Ontology, GO_1902566)
Genes: CD300A

## liposaccharide metabolic process
The chemical reactions and pathways involving liposaccharide. (Gene Ontology, GO_1903509)
Genes: FUT2, ST6GALNAC4

## epidermal cell fate specification
The process in which a cell becomes capable of differentiating autonomously into an epidermal cell in an environment that is neutral with respect to the developmental pathway; upon specification, the cell fate can be reversed. (Gene Ontology, GO_0009957)
Genes: FOXI3

## regulation of behavioral fear response
Any process that modulates the frequency, rate or extent of behavioral fear response. (Gene Ontology, GO_2000822)
Genes: APOE, GRPR, MEF2C, NPAS2, UCMA

## odontoblast differentiation
The process in which a relatively unspecialized cell of neural crest origin acquires the specialized features of an odontoblast, a cell on the outer surface of the dental pulp whose biological function is the creation of dentin. (Gene Ontology, GO_0071895)
Genes: DSPP, MAP1B, SMAD2, TGFB1, TUBB

## negative regulation of sulfur metabolic process
Genes: PGK1

